# ZBTB4 (zinc finger and BTB domain containing 4)

Organism: Homo sapiens
Source: ChEA3, GTEx co-expression library
Content: the 300 genes whose expression follows the factor's most closely across GTEx samples

Co-expressed genes (300):
BBS1, CBX7, TMEM8B, ZNF471, ZMYND11, DTX3, ZDHHC15, ADD1, ARHGEF17, ZSCAN18, ARHGEF25, PHF2, AKT3, SMARCC2, TRPC1, NFIA, MPHOSPH8, TSPYL3, MECP2, LZTS2, DIXDC1, ARMCX4, KIAA1614, ZNF135, LYPLA1,
CPLANE1, PPP4C, ZNF512, SMAD9, LINC01278, GFOD3P, ATN1, LTBP3, ZFTA, ITPR1, SPIN1, CC2D2A, RBFOX2, SSBP2, MPDU1, LRCH2, PSMA5, ZSCAN26, KIDINS220, PRORP, MXRA7, ARMCX1, PPP1CA, CHIC1, BRMS1,
CD27-AS1, TNRC18, ZDHHC12, GPR21, ZFP28, LURAP1, COX20, DPP3, LYPLA2, GPRASP1, BCL9, BMPR1A, KCTD5, ZNF835, ZFP2, YRDC, VPS25, MPDZ, SGCE, TNFSF12, CNOT11, KMT2A, CAPZA1, HECTD2, KANK2,
ABRACL, SLC35A2, EIF5A, ZNF280D, BAZ1A, PRICKLE2, ZC4H2, CCNI, SRPK1, FAM20B, DDX28, KCTD7, PCDHB10, NUP50, ZNF587B, NICN1, LACTB, PSMD13, EBF4, EFTUD2, ZC3H12B, GEMIN7, POGZ, ALG3, POU6F1,
RUSC2, ORMDL2, FBXL7, SPPL2A, SLC25A27, ZNF248, RAB5IF, ZNF781, MIR100HG, WFS1, LCA5, BLTP1, ZNF585B, NBEA, ZNF528, EZH2, RFC2, TTC28-AS1, SLC31A1, CRYZL1, ZNRF2, ALYREF, TMEM33, RPIA, BCL2L2,
FAM66C, ERC1, PRDM11, METTL24, MED18, CLN6, PTRH2, PCNP, TMEM102, SOX12, HEATR3, GEN1, ZC3H7B, ZBED8, MRPS12, CSTF1, APEX2, MAN1C1, NLGN2, DIAPH1, KLHDC1, CDC42BPA, ACOX1, PDSS1, SOBP,
JAM3, DUS2, MAD2L1BP, PCDHB14, CCND2-AS1, PGAM5, ABT1, RNF150, COP1, RBPMS, CASP3, MLX, ACTMAP, ARPC2, PMM2, RRP12, NRP2, WDR55, SRP54, DIP2C, SELENOM, RTL5, INTU, ZNF532, CYB561D2,
LINC01266, NOP10, ZNF83, GCC1, DMWD, MTFP1, ZNF37BP, GATAD2A, MRPL44, TOMM22, PRELID1, CBX6, VTI1A, CHD6, OXSM, FER, ZNF582-DT, MARS2, SF3B5, RNF126, OXNAD1, DDX49, SPART, TCF7L1, IGSF9B,
C8orf76, ZFYVE21, CHAF1A, PTPRS, ZDHHC17, ATAD3A, EID1, RSF1, GNL2, RBSN, TRIM14, TMEM245, POLR1H, PRUNE2, FASTKD4, PBX1, DDIAS, CLP1, ATXN2, TFIP11, MBD5, ZNF514, PNISR, USP51, NIP7,
GNG5, TSHZ3, DPYSL3, HERC2, CCNK, BAK1, NAT1, ARMCX2, NRAS, ZHX3, LSM12, IRAK1, NIPA2, PSMA6, FAM219B, DCAF13, CROCCP3, RTL8A, ZNF704, SLC50A1, HEMK2, KLHL42, PGM5, CDK7, POC1A,
PDE5A, TEN1, ILF2, TTC28, TNRC6C, VPS45, MAIP1, C3orf70, CSRP1, CRTC3, MTCH2, KLF3-AS1, ZNF154, TAF10, BCL2L12, SMTN, EIF1AD, DAP3, UCHL3, CRTAP, MCTS1, NRBF2, SLC35B1, LMOD1, MAGED2,
FAXC, NFATC4, ADAMTS9-AS2, WWTR1, PTBP2, CAB39L, TSHZ1, ATP8B2, UST, ARPC5L, SHMT2, UCK2, FGFR1, KLHL23, FZD7, ZNF251, MRGPRF, PSME3, TMEM60, ZNF454, VSTM4, NXT2, POLD4, SCARA3, WDR19
